levator veli palatini
Mus musculus, Alliance of Genome Resources curated wild-type expression

Identifier: EMAPA:38096
Parent terms: is a palatal muscle
Aspect: anatomical structure

Genes expressed here (12):
- Axin2 (axin 2): (TS22, RNA in situ) PMID:31613912; (TS24, knock-in reporter) PMID:31613912; 4 more
- Casp3 (caspase 3): (TS22, immunohistochemistry) PMID:28982687; (TS23, immunohistochemistry) PMID:28982687
- Ctnnb1 (catenin beta 1): (TS24, immunohistochemistry) PMID:31613912; (TS22, immunohistochemistry) PMID:31613912; 1 more
- Etv4 (ets variant 4): (TS22, RNA in situ) PMID:31613912; (TS24, RNA in situ) PMID:31613912; 1 more
- Etv5 (ets variant 5): (TS24, RNA in situ) PMID:31613912; (TS26, RNA in situ) PMID:31613912; 1 more
- Fgf10 (fibroblast growth factor 10): (TS23, RNA in situ) PMID:28982687
- Fgfr1 (fibroblast growth factor receptor 1): (TS24, RNA in situ) PMID:31613912
- Fgfr2 (fibroblast growth factor receptor 2): (TS24, RNA in situ) PMID:31613912
- Fgfr3 (fibroblast growth factor receptor 3): (TS24, RNA in situ) PMID:31613912
- Fgfr4 (fibroblast growth factor receptor 4): (TS24, RNA in situ) PMID:31613912
- Gli1 (GLI-Kruppel family member GLI1): (TS22, knock-in reporter) PMID:31613912; (TS22, RNA in situ) PMID:31613912; 3 more
- Myod1 (myogenic differentiation 1): (TS23, immunohistochemistry) PMID:28982687; (TS22, immunohistochemistry) PMID:28982687
